regulation of the force of skeletal muscle contraction
Sus scrofa, Gene Ontology annotations

Any process that modulates the frequency, rate or extent of the force of skeletal muscle contraction. The force of skeletal muscle contraction is produced by acto-myosin interaction processes through the formation of cross bridges.

Identifier: GO:0014728
Parent terms: is a regulation of skeletal muscle contraction by chemo-mechanical energy conversion
Aspect: biological process
Evidence codes: IBA biological aspect of ancestor; IEA electronic annotation

Genes annotated directly (2):
- ACTN3 (actinin alpha 3): involved in, IEA
- KBTBD13 (kelch repeat and BTB domain containing 13): involved in, IBA
